embryonic axis
Homo sapiens, Harmonizome dataset TISSUES Text-mining Tissue Protein Expression Evidence Scores

The main root or shoot body of a seedling. The embryo of mature seeds of Pisum sativum consists of the embryonic axis and the cotyledons. (BRENDA Tissue and Enzyme Source Ontology, BTO_0000380)

Set type: tissue
Association: protein-tissue associations from automated text-mining of biomedical literature
Measurement: association by text-mining

Genes (136):
WNT8A, CHRD, SETDB2, RIPPLY3, INTS6, VENTX, INTS1, SNRPA1, TUBB1, NAPRT, LNX1, ANKRD6, WLS, CTNNA3, TUBA4A, HINFP, TPST1, EIF3M, METRN, PRLHR, AXIN1, ADAR, CDX1, TUBG1, SPON2,
CTNNA1, MAST4, WNT9A, CDX4, WNT11, WNT1, BMPER, GPC4, QPRT, TLE5, FOXRED1, DKK1, FRZB, SPON1, GUSB, CENPV, TLE4, MARCKSL1, LEFTY1, ANTXR2, MNX1, FOXI1, TBX4, HOXB8, WNT8B,
SHH, HOXC8, TUBB, BMP4, PAX1, FGF1, LEFTY2, VANGL2, DYNLL1, RBPJ, TGFB1, YAP1, FZD2, EVL, SNORA29, STAU1, HNF4A, DCPS, ACO1, FZD4, SLC25A20, CYP26A1, FGF8, CD3E, FGF4,
ACSL1, RYR3, HOXA5, PCDH11Y, NOG, TP53INP1, PCDH11X, FOXM1, PPP6C, PPP5C, PPP3CC, KLK15, PPP2CB, SGPL1, SOX3, PPEF1, PPP1CB, SYBU, EN2, PPP3CB, PPP1CC, WNT2, PPP3CA, ADAMTS5, JMJD6,
FZD1, TBX5, EN1, PPP4C, MARS1, DYRK1A, ADAMTS4, PPP1CA, AOX1, ZEB2, PPP2CA, AXIN2, RAP2B, RAB1B, KAT2B, SAR1A, ARF3, PITX2, PCK2, CDH2, PNMA2, HESX1, MAEA, JUP, PSENEN,
EEF2, PLK1, COL2A1, OTX2, WNT5A, MSX1, SERPINB6, ZEB1, MAPK9, FN1, CCL19
